GO term: cytokine precursor processing
Species: Canis lupus familiaris
Database: Gene Ontology annotations
Description: The cleavage of a peptide bond in a precursor form of a cytokine, resulting in the mature (active) form of the cytokine.
Identifier: GO:0140447
Parent terms: is a signaling receptor ligand precursor processing; part of cytokine production
Aspect: biological process
Evidence codes: IEA electronic annotation

Genes annotated directly (2):
- PCSK5 (proprotein convertase subtilisin/kexin type 5): involved in, IEA
- FURIN (furin, paired basic amino acid cleaving enzyme): involved in, IEA
